Organism: Arabidopsis thaliana
Source: Gene Ontology annotations
Aspect: biological process
Evidence codes: IDA direct assay

Genes annotated directly (3):
- RIC3 (ROP-interactive CRIB motif-containing protein 3): acts upstream of or within, IDA PMID:18591430
- RIC4 (ROP-interactive CRIB motif-containing protein 4): acts upstream of or within, IDA PMID:18591430
- ROP1 (RHO-related protein from plants 1): acts upstream of or within, IDA PMID:18591430

Further genes annotated to more specific terms (1):
AT4G14330

GO term: establishment of vesicle localization
The directed movement of a vesicle to a specific location.
Identifier: GO:0051650
Synonyms: establishment of vesicle localisation
Parent terms: is a vesicle localization; is a establishment of localization in cell; is a establishment of organelle localization
Child terms with annotated genes: vesicle cytoskeletal trafficking (1)
